Organism: Homo sapiens
Source: ChEA3 tissue library, hematopoietic
Content: genes co-expressed with the factor in samples of this tissue

Co-expressed genes (300):
AC123900.2, RBM22P4, COPG2, THAP6, RSPH9, CYP4F35P, DNAJC28, RPS3AP47, AC097523.1, S100A11P1, GGTLC2, AC018735.1, EEF1A1P25, FAM90A2P, FAM13A, CFAP44, HIPK3, PIK3C2A, CTD-3233P19.8, ZNF311, SHLD2P1, PLP1, CIMAP1C, SLC16A11, APOL3,
NPR3, OR1N2, OR1J4, RICTOR, AKT2, STX12, AL138706.1, PEX12, CEP57, CRYL1, ATP5PBP2, SIRT1, RP11-106M3.2, GOLGA6L3P, NCBP1, TSNAX, C1orf185, SHLD2P3, GLUD2, SP3, RP11-1012A1.10, RRAGD, ZNF667, RP11-365O16.5, EXOC4,
AC069282.6, UCK2, GNAI1, AC016724.6, RP11-39E3.5, AASS, ARHGEF9, FAM90A17, SPIRE1, AC008280.3, UBA5, FAM241B, SLC18A2, RP11-254B13.4, CCSER2, CLOCK, NSRP1P1, DNAJA1P2, RAB7B, IL4, H1-12P, GCNA, GBE1, API5, MTND2P21,
ZNF729, AC016734.2, RPL5P33, TTC3P1, HMGN1P8, POLR2MP1, SLC12A6, RP13-104F24.3, DIXDC1, ZNF208, TEX12, ATMIN, ZNF550, ZNF876P, CCDC136, RP11-356M20.1, ALDH5A1, RP11-151H2.3, SPART, RP11-386I14.2, MTCO3P2, ZNF518B, RNF7P1, DYNC1I1, SPDYE12,
CTPS2, RIGI, RP11-347H15.3, MEIS1, NDUFA5P6, HAUS8P1, RP11-512N21.1, RP5-1187M17.10, RP11-11L12.2, NEUROD4, SLC66A3, CLK4, ZBTB45, CTC-479C5.11, CXADRP3, RP11-51E20.1, LRP11, NFIB, NRBF2P4, PHF14, MTND3P19, FRMD7, RPL6P30, TGS1, FKBP3,
ZC3H8, LRSAM1, ZNF791, HMGB1P36, RP11-84O12.2, RP11-20P5.2, TRNT1, HERC2P4, RP11-475E11.9, NOX1, IGFBP6, U82670.9, RPL31P1, TAS2R12P, RP11-345K9.3, RBMY1HP, AC006994.1, CTC-559E9.2, RASSF6, RP11-358N4.6, CDK19, GIPC2, CRYBB2P1, ARL14, ENOPH1,
SPIDR, CPS1, RP11-480O10.2, CDK5RAP1, RPL12P43, PGM3, RP5-1061H20.3, RP11-458F8.1, MAML1, LARP4B, NRBF2, COMMD3-BMI1, NRAP, PCLAF, LYPLA1P2, NSD3, BYSL, EIF5AP4, PPIL1, DDX52, ZBTB9, RP3-525L6.2, RPS26P43, COPS4, H2BC8,
ARHGAP10, SRMP2, BNIP2, DCSTAMP, RP11-498M14.1, RPL29P11, PLAGL2, DDB2, RP11-561O4.1, LCOR, RPL23AP87, FBXO3, TEX13D, NDC1, WDR7, ACSL5, PLBD2, CAB39L, TATDN2P3, RP11-790J24.2, RP11-449H3.2, METAP1D, CEP89, SPINK5, AC079907.1,
MAP1B, HTR7P1, RP11-377K22.2, DDX50P2, DDIT3, VN1R83P, ZNF841, SUGT1P3, GPR137B, ARL3, ATP8B3, RORC, HYKK, SHBG, ZFP91, PES1P2, RP1-269O5.3, PRR16, PGDP1, CRY1, SLC22A5, WASF3, DOCK10, RP11-94D20.1, RP11-42O15.2,
BRD4, REEP6, RP11-141P6.1, SUCLA2P3, RP11-550C4.4, TRIM47, DNAJA1P3, RTF1, TMEM216, MOCS2, RP11-33E15.1, RP11-613H2.2, CNDP2, ANKRD20A5P, RAB3IP, USP37, GPR27, DNAJB4, RPAP3, DCHS2, MTCO3P11, STARD3NL, CAD, RP3-461F17.3, MSRB3,
TOPORS, PSMC6, LGALS17A, HOXC6, BMPR1B, KIAA0408, GINS2, KERA, CTD-2313J17.3, MYOT, RP11-510I21.1, DCTN1, AK6, SSB, WASH7P, COX7A1, ERCC6, PPIG, VPS26C, MIA2, TAMM41, ARHGEF17, LRRC40, MRPL19, API5P1,
CDKL3, RP11-118B18.3, RCN1, HTR3B, BCS1L, WSCD1, SLC23A1, METRN, NLRP8, USP47, GOLGA6L4, DNM3, SLC9A7P1, CSF3, CAPN7, NEK2, RP11-501C14.9, STYK1, KRABD5, SYT10, SNX16, UBL3, AC100821.1, ZNF318, HEY2

Transcription factor: ZNF214 (zinc finger protein 214)
